Relations of Homo sapiens CRISPLD1 in curated interaction databases, through Pathway Commons

CRISPLD1 interacts with CCL3 (BioGRID) [PMID 33961781]; EZH2 (BioGRID) [PMID 27634302]; HPN (BioGRID) [PMID 33961781]; NOTCH2 (BioGRID) [PMID 33961781]; ST14 (BioGRID) [PMID 33961781]; YTHDC1 (BioGRID) [PMID 34048709].